Set: Duchenne and Becker Muscular Dystrophy
Species: Homo sapiens
Database: Enrichr library DisGeNET
Set type: genes associated with a disease
Resource: https://www.disgenet.org

Genes (14):
- ALB (albumin)
- BEST1 (bestrophin 1)
- CCL2 (C-C motif chemokine ligand 2)
- CD4 (CD4 molecule)
- DMD (dystrophin)
- DNM2 (dynamin 2)
- NF1 (neurofibromin 1)
- OTC (ornithine transcarbamylase)
- POSTN (periostin)
- SGCD (sarcoglycan delta)
- SGCG (sarcoglycan gamma)
- TGFB1 (transforming growth factor beta 1)
- UTRN (utrophin)
- XG (Xg glycoprotein (Xg blood group))
